microRNA set: regulation of RNA polymerase II regulatory region sequence-specific DNA binding (GO:1903025)
Species: Mus musculus
Database: miEAA, GO Annotations indirect mature

microRNAs (7):
mmu-miR-223-3p, mmu-miR-24-3p, mmu-miR-30e-5p, mmu-miR-34b-5p, mmu-miR-362-5p, mmu-miR-758-3p, mmu-miR-7b-5p
